Organism: Gallus gallus
Source: Gene Ontology annotations
Aspect: molecular function
Evidence codes: IBA biological aspect of ancestor; IEA electronic annotation; IPI physical interaction

Genes annotated directly (5):
- MYBPC3 (myosin binding protein C3): enables, IEA
- MYL12A: enables, IBA
- MYL12B: enables, IBA; IEA
- MYL6: enables, IPI with MYH11 PMID:9741621
- MYL9: enables, IBA

GO term: myosin heavy chain binding
Binding to a heavy chain of a myosin complex.
Identifier: GO:0032036
Parent terms: is a myosin binding
